# zygotic lethal

Organism: Caenorhabditis elegans
Source: WormBase phenotype annotations

Animals die after fusion of gametes without dividing.

Genes whose perturbation gives this phenotype (8):
- tac-1 (Transforming acid coiled-coil-containing protein 1): (allele) WB:WBVar00252078
- pept-1 (Peptide transporter family 1): (allele) WB:WBVar00249350; (allele) WB:WBVar00249351
- let-502 (Rho-associated protein kinase let-502): (allele) WBPaper00002726
- apr-1 (Adenomatous polyposis coli protein;Adenomatous polyposis coli protein-related protein 1): (allele) WBPaper00003991
- dhc-1 (Dynein heavy chain, cytoplasmic): (allele) WB:WBVar00054407; (allele) WB:WBVar00054457; (allele) WB:WBVar00054462
- pha-4 (Defective pharyngeal development protein 4): (allele) WB:WBVar00241132
- sptf-3 (Specificity protein transcription factor 3): (allele) WB:WBVar00249642
- lpr-1 (Lipocalin domain-containing protein;Lipocln_cytosolic_FA-bd_dom domain-containing protein): (allele) WBPaper00032973

Identifier: WBPhenotype:0000675
Parent terms: is a zygotic development variant
